# PDCL

Organism: Homo sapiens
Source: miEAA, NPInter mature

microRNAs (90):
- hsa-miR-1-3p
- hsa-miR-103a-2-5p
- hsa-miR-10a-3p
- hsa-miR-10b-3p
- hsa-miR-1228-3p
- hsa-miR-1237-3p
- hsa-miR-1243
- hsa-miR-125b-2-3p
- hsa-miR-126-3p
- hsa-miR-1265
- hsa-miR-127-3p
- hsa-miR-1286
- hsa-miR-129-2-3p
- hsa-miR-1297
- hsa-miR-1299
- hsa-miR-1303
- hsa-miR-139-3p
- hsa-miR-140-3p
- hsa-miR-141-3p
- hsa-miR-155-3p
- hsa-miR-15b-3p
- hsa-miR-181a-2-3p
- hsa-miR-196a-3p
- hsa-miR-196b-3p
- hsa-miR-200a-3p
- hsa-miR-206
- hsa-miR-2110
- hsa-miR-2116-3p
- hsa-miR-222-3p
- hsa-miR-223-3p
- hsa-miR-26a-2-3p
- hsa-miR-26b-3p
- hsa-miR-30a-3p
- hsa-miR-30b-3p
- hsa-miR-30c-1-3p
- hsa-miR-30d-3p
- hsa-miR-30e-3p
- hsa-miR-3116
- hsa-miR-3136-5p
- hsa-miR-3145-3p
- hsa-miR-3148
- hsa-miR-3159
- hsa-miR-3182
- hsa-miR-32-3p
- hsa-miR-331-3p
- hsa-miR-339-3p
- hsa-miR-33a-3p
- hsa-miR-374a-3p
- hsa-miR-374b-3p
- hsa-miR-409-3p
- hsa-miR-410-3p
- hsa-miR-4252
- hsa-miR-4255
- hsa-miR-4261
- hsa-miR-4284
- hsa-miR-432-3p
- hsa-miR-4328
- hsa-miR-449b-3p
- hsa-miR-452-3p
- hsa-miR-491-3p
- hsa-miR-494-3p
- hsa-miR-504-5p
- hsa-miR-511-5p
- hsa-miR-545-3p
- hsa-miR-548a-5p
- hsa-miR-548b-3p
- hsa-miR-548c-3p
- hsa-miR-548d-3p
- hsa-miR-548h-5p
- hsa-miR-548i
- hsa-miR-548j-5p
- hsa-miR-548l
- hsa-miR-548v
- hsa-miR-548w
- hsa-miR-559
- hsa-miR-570-3p
- hsa-miR-579-3p
- hsa-miR-590-3p
- hsa-miR-613
- hsa-miR-633
- hsa-miR-651-5p
- hsa-miR-653-5p
- hsa-miR-671-3p
- hsa-miR-769-3p
- hsa-miR-875-3p
- hsa-miR-9-3p
- hsa-miR-92a-2-5p
- hsa-miR-943
- hsa-miR-944
- hsa-miR-98-5p
